serine-type peptidase complex (GO:1905286)
Mus musculus, miEAA, GO Annotations indirect mature

microRNAs (6):
- mmu-miR-149-5p
- mmu-miR-17-5p
- mmu-miR-223-3p
- mmu-miR-381-3p
- mmu-miR-539-3p
- mmu-miR-590-3p
